abnormal shmoo directionality
Schizosaccharomyces pombe, PomBase single-locus phenotype annotations

A cellular process phenotype in which a shmoo forms with normal morphology, but in an abnormal location.

Identifier: FYPO:0005791
Synonyms: abnormal cell morphogenesis involved in conjugation with cellular fusion
Parent terms: is a abnormal cellular process; is a developmental process phenotype

Genes whose perturbation gives this phenotype (2):
- rgs1 (G-protein-signaling regulator Rgs1): rgs1delta (deletion, microscopy) PMID:23200991
- map3 (pheromone M-factor receptor Map3): map3-dn9 (partial_amino_acid_deletion, Not assayed or wild type, microscopy) PMID:23200991
